Organism: Mus musculus
Source: miEAA, GO Annotations indirect mature

microRNAs (2):
- mmu-miR-503-5p
- mmu-miR-30e-5p

microRNA set: copulation (GO:0007620)
